Vitreoretinopathy with Phalangeal Epiphyseal Dysplasia
Rattus norvegicus, Rat Genome Database disease ontology annotations

Identifier: DOID:9003716
Synonyms: VPED
Parent terms: is a osteochondrodysplasia; is a retinal disease; is a Hereditary Eye Diseases
Evidence codes: ISO sequence orthology

Genes annotated directly (1):
- Col2a1 (collagen type II alpha 1 chain): ISO from OMIM; ISO from ClinVar PMID:12205109
